Organism: Mus musculus
Source: miEAA, GO Annotations indirect mature

microRNAs (72):
mmu-miR-10a-5p, mmu-miR-10b-5p, mmu-miR-1187, mmu-miR-1192, mmu-miR-129-5p, mmu-miR-136-5p, mmu-miR-139-5p, mmu-miR-149-5p, mmu-miR-155-5p, mmu-miR-15a-5p, mmu-miR-199b-3p, mmu-miR-1a-3p, mmu-miR-212-5p, mmu-miR-22-3p, mmu-miR-26a-5p, mmu-miR-290a-5p, mmu-miR-292a-5p, mmu-miR-297b-3p, mmu-miR-298-5p, mmu-miR-3064-5p, mmu-miR-3082-5p, mmu-miR-3085-3p, mmu-miR-30a-5p, mmu-miR-30b-5p, mmu-miR-30c-5p,
mmu-miR-30d-5p, mmu-miR-30e-5p, mmu-miR-329-3p, mmu-miR-338-3p, mmu-miR-339-5p, mmu-miR-340-5p, mmu-miR-3473c, mmu-miR-362-3p, mmu-miR-378a-3p, mmu-miR-381-3p, mmu-miR-384-5p, mmu-miR-425-5p, mmu-miR-448-3p, mmu-miR-466a-3p, mmu-miR-466a-5p, mmu-miR-466d-3p, mmu-miR-466d-5p, mmu-miR-466e-3p, mmu-miR-466e-5p, mmu-miR-466i-3p, mmu-miR-466i-5p, mmu-miR-466k, mmu-miR-466l-5p, mmu-miR-466n-3p, mmu-miR-466n-5p,
mmu-miR-466p-5p, mmu-miR-467f, mmu-miR-467g, mmu-miR-495-3p, mmu-miR-5101, mmu-miR-5113, mmu-miR-5135, mmu-miR-539-3p, mmu-miR-592-5p, mmu-miR-669f-3p, mmu-miR-669h-3p, mmu-miR-669i, mmu-miR-669j, mmu-miR-669k-3p, mmu-miR-669m-3p, mmu-miR-669n, mmu-miR-691, mmu-miR-706, mmu-miR-709, mmu-miR-759, mmu-miR-883a-5p, mmu-miR-9-5p

microRNA set: RNA polymerase II CTD heptapeptide repeat kinase activity (GO:0008353)
